# MT-3

Organism: Homo sapiens
Source: Harmonizome dataset Klijn et al., Nat. Biotechnol., 2015 Cell Line Gene Expression Profiles
Set type: cell line
Association: gene-cell line associations by differential expression of gene across cell lines
Measurement: gene expression by RNA-seq

High expression (811):
SLC12A2, EPHB3, TMUB1, BRAT1, MIR4653, GTF2A2, ZSCAN5B, ANTKMT, MUC3B, C10orf95-AS1, ETS2, SLC27A5, REPIN1, ZCWPW1, C10orf95, THAP5, ZNF350, DHRS4L1, LAGE3P1, LOC100507395, KLHL17, KRTCAP3, MUC3A, ILF3-DT, IL15,
CTBP2, RGMB-AS1, NOTCH1, CCNP, MSH4, PDIA4, AP1S1, SPTBN1, TOLLIP-DT, SLC25A10, ATP5F1D, ABCA17P, CRELD2, ZNF595, AIFM3, GLS2, GJD3, SLCO3A1, LRP4, TMEM80, ZNF816-ZNF321P, LOC171391, MIR4453, INTS1, MON1A,
DYNLT2, TMEM168, NOS3, NPRL3, HIRA, ABCB8, ZNF321P, ZBTB32, LETM1, USP12, LRP4-AS1, TLN2, LOC113230, ZNF613, PTGES2, FABP6, TBL3, LOC100272217, SLC25A39, DPP7, TRABD2A, SDF2L1, DNM1P35, HDDC3, THRA,
ZNF432, CLCN3, HNRNPAB, ZNF616, ZNF511, KLHL35, GRIN2C, SIM2, NOXO1, DNAJC3-DT, LOC100652972, PSMG1, FBXW4P1, APEH, NSUN5, HNRNPL, C9orf152, CHDH, F12, PRXL2B, FOXRED2, MRPS34, CSTF2, GTF3A, CCNO,
KEAP1, CLUH, KHK, SNHG9, GCAT, MIR4453HG, DGKQ, TLNRD1, MCM7, NLRP1, LRRC45, BRME1, LINC01311, TNFRSF11A, YDJC, EPHB4, MLEC, SUGT1P3, PIDD1, ATG9B, POLRMT, MTHFD2L, ZNF232, TSLIG3C, TPTE2P5,
ZNHIT2, TSNARE1, ANP32A, TKTL1, RCC1, SNORD58B, LNX2, XPO4, ETV2, MRPL16, METTL26, GNAT2, GFPT1, POP7, SNX22, CYP2S1, TMEM52, RNF208, PMPCA, HOXA-AS3, POLG, GTSE1-DT, ABCA2, UPB1, KIF1C,
RGMB, PPIB, LARS2, GNB2, NUDT8, PLPP2, STPG3, ATP1B1, STPG3-AS1, EPPK1, LOC100506325, AXIN1, PHRF1, KBTBD6, IMPDH1, TRAF7, SPHK2, SLC4A2, FGFBP3, TFR2, NLE1, LOC100289092, RASL11A, KCNQ4, SNHG10,
EIF3B, FBXL15, MUC6, DENND4C, IFRD2, ZNRD2, FAAH, CLCN2, SATB2, WDR90, SOX9, XKR9, RNF126, EFNA3, DCAF4L1, ZNF841, CLIP2, PDF, WDR6, YBX2, EPHB2, DNAH6, NME3, NAA38, TPRN,
TSEN2, TMEM54, SLC25A15, LOC399900, PTRH1, OAZ1, CORIN, SCAP, B4GALNT4, ODC1, LOC100132272, B3GNT4, PKDREJ, ATP5ME, SF3B5, PLEKHJ1, ACO2, KIF9, HSPD1, TRRAP, PPP6R2, LONP1, TUFM, BLTP2, NOC2L,
ZNRF3, MCAT, NPDC1, ASIC1, EEF2, GATAD2A, SLC34A3, NOX1, KDM3B, AIFM2, HSD3B7, SNORC, MDH2, MRPS2, ALOX12B, GPX2, LOC143666, SND1, STK32C, MPV17L2, POLR2E, GEMIN4, FOXK1, PODXL2, ABCF2,
CAMSAP3, ROPN1L, SIGIRR, CALR, SLC12A9, NT5DC2, MMACHC, COMTD1, ZNF649, MCRIP2, SMKR1, LINC00115, YWHAH-AS1, SNAI3, RAB20, PELI1, RAB3IL1, TRPM2, MTFMT, TIMM13, C11orf71, POLD2, SMPD2, ARL13A, VARS1,
HDAC10, KMT2E-AS1, PRSS36, RPS17, SH2D2A, FASTKD4, PROZ, SLC25A23, SDHAF3, FABP5, WNK2, LOC100289361, DANCR, CDC26, GAS6-AS1, KLHL31, LRFN4, CEMIP, POLR2J3, MYO5C, SLC25A11, CLN6, PCYT2, ESRRA, ADAP1,
RNF32, PEX10, TMEM63A, MRPL12, ZDHHC3, ATAD3C, UQCRC1, TFAP4, HOOK1, PSTK, GRTP1, CPLANE2, C8orf82, UFSP1, TMEM141, ABHD11, BTBD8, IVD, NRARP, ATG3, CIMIP2B, LOC100293704, ALDH1B1, OGDH, CARS2,
NSMF, RAP1GAP2, DNAJC30, SSNA1, TNK1, CCDC163, EXOC3-AS1, MRPL57, RTN4R, PDE8B, IL17RB, PAXIP1-DT, MLXIP, PIK3R2, EWSR1, CBX8, PPP1R35, TTLL13, U2AF2, UBE3C, SMC5-DT, RPP25L, ATP8B1, CTXN1, GCN1,
RAB15, ECHS1, SMIM20, ZNF593, MRPL4, SLC7A1, LOC100507373, HMGA1P4, EEPD1, FOXRED1, PRO0611, LOC391322, KIAA2013, HSPA8, HSPA4L, NCLN, KCNQ1, ABCA15P, TUBB4B, CSNK1G2, PRDM10-DT, SNORA50C, DLD, MGAT5, RNF43,
RAD9B, DUS1L, MTFP1, WDR18, ALKBH2, ALDH8A1, SYCE2, TRIM26, EIF5A, DHRS4-AS1, PLEKHG4, MMS22L, PPIL6, SNORD18B, ZC3HAV1L, MICALL2, SEC24B-AS1, FES, HSPBP1, CD81, MIRLET7BHG, ANP32AP1, MLXIPL, PEX7, DBIL5P,
MMP15, CES3, RPL17, LOC100131262, KIF7, C9orf163, CATSPER2P1, MIR3652, KIF5B, ENTR1, STUB1, ANKRD39, SAMD13, CASP6, POMGNT2, SLC68A1, TRIM2, BUD23, PYCR1, PTCD2, IMP3, POM121, TBL2, TELO2, PSPC1,
UQCC3, CITED1, WDR33, PHB2, COMMD4, TMC3, RRP7A, PPP1R36, LOC100506248, SNHG19, PPP1R27, AK1, AEN, FBXL22, PDZD8, POLR3H, PAN3-AS1, C19orf48P, LARGE2, NTHL1, NCR3LG1, LIPE, NMB, MYBBP1A, RCC1L,
TTLL12, PEX11G, SLC19A1, DMAC1, ST7-OT4, PSMD13, ATP5IF1, PTPRU, ZNRD2-DT, LOC100505932, CBARP, PLEKHG6, LOC100129484, PAQR4, MMEL1, ACTA1, RPL22L1, LCOR, MSL3B, RDH13, TEX10, LYG1, VIL1, CSK, TMPPE,
LOC646903, DDX54, SAPCD2, MIR621, BMP4, CEP131, MAP2K6, MYBPC3, AVL9, TWNK, MYO19, ANKRD23, LMTK2, HNF1A, VPS9D1-AS1, DLL4, ZNF816, IQCH-AS1, PLBD1, ZNF672, TBC1D4, B9D1, ACAA1, TRAP1, FAM81A,
TEKT4P2, ALDH4A1, KLF3, AOC2, LOC644656, PRR34-AS1, IGFBP2, AP5M1, GNAL, URB1-DT, FAM174C, TSFM, MANF, ABCA3, RPUSD1, ACTR3C, GPHN, SPRYD4, GPD1, LOC100288152, TIMM44, LIME1, HSP90B1, CYCS, MRM3,
GCDH, AKAP3, ZNF876P, NFIX, ENGASE, ZNF836, SATB1, LOC100507437, RELCH, TGFBR3L, ZNF783, LOC100128979, FBXO22, GPR35, HNRNPM, CORT, SSBP4, MTA2, DCAF11, CMTM4, THAP7, ELAC2, IRF7, MANEAL, LRRC61,
HES6, SLC35B1, CDK8, SENP3, UBL7-DT, GARIN1A, PRR34, ZNF282, SBF1, GLYCTK, ZNF815P, RGL4, MTIF3, LGALS4, MYO5B, FHIT, ATP7B, SCRIB, METTL27, IVNS1ABP, PREB, SNUPN, TBR1, ZNF69, TMEM253,
AGAP1, KLHDC4, NUP188, NCKIPSD, FRAT2, TNS4, ETV7, PGPEP1, PCBD1, SREBF1, GAK, FERMT1, IP6K2, COX18, ARHGEF16, COG8, CYB5B, PREP, CEP83-DT, LOC100505666, GLB1L2, EFNA4, CFAP70, CRYZ, CRY1,
ENO1-AS1, KLHL26, PIM3, DAGLA, UBE2M, MIR3651, FAM186B, RREB1, H19, BTNL9, PLCB3, TNPO3, ATL3, HDAC2, FN3K, MPHOSPH8, LOC100129917, LDHD, LOC257396, NDUFA7, ABHD14A-ACY1, TPMT, MIR4695, TEDC2, ULK3,
PPP1R16A, RNF32-DT, RTCB, ARRDC3-AS1, LOC100130987, SNORA84, STPG4, C1orf159, SLC33A2, PSMD3, ERCC5, NAB1, ABHD17C, REX1BD, UNC45A, CPT1A, IPO5, RAB40C, MRPS12, BAHCC1, BOK, RRP7BP, LAMTOR4, PANK4, CASKIN1,
DNAJC11, ZBTB12, GMDS, SORD, MZT1, CORO1B, PGAM5, BRI3BP, MAPK13, ADGRL1, PLEK2, PSMD1, CRYBG1, TUSC2, IFFO2, THOP1, PAGR1, LIMK2, PIH1D1, SUGT1, PKMYT1, MIR4721, ACY1, IFT88, CNTD1,
CTBP1, CAPN10, CDK5, SUPT4H1, GDF9, MUC12, ATP2C2, FAM171A1, HOXA5, SERINC5, VPS51, TRMU, NDUFS7, TFDP1, NADK, TNRC6B, CARM1, PKP2, ZDHHC20, RHBDL1, RPS19BP1, ANO9, GCHFR, LSM7, MCF2L,
LOC100294341, AKAP1, TMT1B, OTULINL, CDHR5, NARS1, CDC42BPG, MIP, TEX19, LOC100506634, BDH1, RALGAPA2, VWA8, KLHL25, DTX2P1-UPK3BP1-PMS2P11, ARL17A, GRPEL1, ISOC1, AQP6, NEK3, MIR4442, FIS1, SPEN-AS1, YTHDC2, GLCE,
CCDC51, EHMT2, CNNM3, SLC52A2, NOL9, BSG, C6orf163, ELAPOR1, UFD1, STX10, OSBPL5, LOC100507053, SNORA1, C15orf61, BZW2, UBL7, SPIN2A, LINC01144, GPSM2, CHKB-DT, BRWD1, SCARNA15, ZNF576, UNC13B, CTDNEP1,
ZDHHC6, CASP2, TMEM243, PEX16, EDC3, PFKL, RDM1, RSAD1, HSPA5, DHX34, AXIN2, PWP2, PAK6, EARS2, TOMM22, CCDC62, GSTO2, MAEA, GMPPB, PPARA, RRP1, TMEM107, STAMBPL1, DFFB, TCEA3,
CCDC13, PDIA6, PRORSD1P, NDUFAB1, HSP90AA4P, TRIM11, EIF4A1, ZNF205, MYB, TBC1D24, QTRT1, ELMO3, DALRD3, SPIN2B, NMU, EIF3A, NRIP1, PAQR5, ASL, UBE2MP1, SGPP2, RHOT2, MEPCE, SAMD1, TRIM28,
ARGLU1, NDUFV1, IRF2BP1, USP54, SLC43A1, GATD1, P3H4, POLL, JMJD8, GPER1, MROH1

Low expression (764):
RING1, BTN2A1, TOGARAM1, CCDC22, EMC3, GDF11, MGA, SKIC3, CPNE2, SNX24, FXR1, TBKBP1, FLYWCH2, IFT57, BTN2A3P, CERK, RABGAP1, LMAN1, ZNF383, ZNF182, CFAP69, IK, LOC100129534, IFT70A, RHNO1,
BBS5, CYB5A, MR1, SUV39H1, PAK2, BCKDK, PLEKHG2, CHST14, HEATR4, CHRNB1, NXPE3, ZNF264, SNHG33, FBXO11, SPMIP4, MTM1, WASHC4, TOMM70, SDHC, KLHDC1, TTC21B, SLC23A2, SKIDA1, GPR161, ZNF780B,
GPN1, ITPR1, CCDC25, SAE1, SOCS1, L3MBTL3, TAF1B, GLIPR2, UBE2Q2P1, ZNF559, MIR1915HG, OGFRL1, ZNF605, MON2, CFAP126, DYNC2H1, TNKS2, TMEM67, SPRED3, PER3, NICN1, TMOD2, ZNF284, CPLANE1, ANKRD44,
BTBD2, DEGS1, MED29, WNT3, GALNS, BTN3A1, SOAT1, CARD8-AS1, NUDT12, DYNC1I2, RASSF5, COQ10A, KLHL5, MIR3655, HSPH1, RTN2, SEMA4G, PM20D2, HLTF, NPL, FKBP3, PNMA1, APH1B, SNAPIN, ZNF22,
THAP11, PRKD3, TXNDC9, TLCD4, L3MBTL1, PHTF1, BNIP3L, PELP1, CEP164, DIP2C, SCD5, TCEA2, LOC100506844, KAT7, KIF3C, TLCD5, UBA2, PIP5K1A, WASHC3, CERCAM, LOC100129781, NRDC, RGS19, CATSPERE, ZNF274,
MECP2, TIGD7, BEX3, KCNMB4, LINC00933, FIP1L1, STARD3NL, SWAP70, FGFR1, MED12L, ALDH7A1, STRADA, PLEKHH2, RAB14, ADAMTS6, CEP112, PGAM2, TMEM17, ZNF75A, VIRMA, KCNMB3, PXDC1, TET1, DPF1, ILK,
CABLES2, STOM, ARID4B, ATP6V1C1, C1orf56, WDR26, ERMAP, SDCBP, MYO5A, PRRT3, CNIH2, NME4, LARP6, UCP2, HHAT, ZNF155, TFE3, ANKAR, SLC36A4, GNA13, KDM6A, PGM1, OPTN, TCAP, CCNJL,
KRABD3, ZNF655, SEC31A, ODAD4, HTR7P1, IL6R, MRAS, SCAF4, NR3C1, FAM107B, RIOX1, POLE4, ZFP69, FSIP1, ZNF221, POLR3C, DTX3, PRKACA, TTC7B, LITAF, TGFB3, ARPC3, CCDC136, EIF2B3, STOX1,
QTMAN, RNF139, TP53INP2, TRPC1, TMEM45A, NFE2L1, YPEL5, FUBP3, PRDM2, RASSF4, HLA-H, MRE11, TP53BP2, BACE1, ZNF251, NFATC1, F2R, CHST11, HLA-A, RUSC2, THUMPD3, TXNDC15, RAB3GAP2, IFT70B, KLF10,
RASIP1, UBE2A, TTC17, ZDHHC2, SNTA1, MEIS2, SYNGR1, PLA2G4C, SNPH, TANC2, ETV1, SEPT5-GP1BB, DNMT3A, CUL2, MAGED2, SGCE, LOC440028, KIAA0319L, CAMK2N2, ZNF467, MFAP3, NLGN2, DPYD, SH3GLB1, LOC646214,
NPTXR, BACE1-AS, IFT80, RCBTB2, MCRIP1, SMAP1, GNAI2, SETD5, DHTKD1, ARHGEF25, VPS35L, SEPTIN5, POLR3A, BRMS1L, SEC62, DDX59, MIR564, RAB29, UTP23, H4C8, KIF24, MRPL9, PNPLA3, DST, ANKRD33B,
SPACDR, PRXL2C, PRXL2A, CC2D1B, DENND5A, PRR11, AMOTL1, LIX1L, SCNM1, DEPP1, PCDHGB4, SBF2-AS1, MAP3K12, STIM1, NGFR, FAXC, ANO7, TNFAIP8L2-SCNM1, GNG4, GNAI1, ABL2, PJA2, PEA15, HDGFL3, NCOA3,
PCDHGA6, CRYZL1, AMPD1, DAPK1, PCDHGB6, ABHD8, CZIB, PCDHGA5, RASD2, RIMKLB, PCDHGA9, MAP3K7CL, PCDHGA2, CERS5, RMDN1, DEMA1, JARID2, ZNF513, SLC9A8, PCDHGA7, FBXL2, PCDHGA3, DLX1, PJVK, MARCHF7,
PCDHGA12, EGR2, PHF21A, FNIP1, PCDHGA4, CHM, TPM2, LOC100132215, FGD1, STX12, PCDHGC5, PCDHGB5, PCDHGC4, BCL2L13, CLNS1A, ADCY9, PCDHGC3, STX16, CSRP2, VPS37A, UVRAG, TMEM42, GAREM2, PRKAR2B, PCDHGB2,
WDR70, LOC100130157, SMS, HIVEP3, PCDHGB3, RIOK3, SLC29A4, ICA1L, IQCN, MAP4K5, TACC1, ZCRB1, PCDHGA11, ANXA6, CRNDE, PCDHGB1, ITCH, APPBP2, SAMD4A, SYN1, HAPLN3, BDH2, WDR13, ZNF624, PCDHGA10,
SYT15, APOE, ACSF3, TMEM237, ERFE, SHROOM2, ELMO2, REEP1, SRGAP2, SYNJ1, SKIL, PHF20, SSBP2, ZNF615, ITGAX, ADAM17, PRICKLE1, HSD17B14, PCDHGA8, ZNF143, MTCL2, PCDHGA1, GAMT, TOR1B, LBH,
MYO15A, AGBL2, DIRAS1, VPS13B, PCDHGB7, FUZ, RRM1, MSH3, RAB31, STEAP2, PPP1R3B, C19orf12, COMMD2, BRSK1, IFT52, SDHAF2, NUFIP1, SEC22A, ADAMTSL4, ASAP3, RUNDC3B, A1BG-AS1, POGLUT3, EHBP1, PROB1,
ARMCX6, PRPF3, LOC100507002, M1AP, UROS, ARMCX3-AS1, DCAF6, WWC2, ATP2A3, CHST15, DYNLRB1, TMEM263, GIT2, ZNF512B, ZNF268, HERC5, ZC3H12C, SGTB, OSBPL6, HDAC9, PLAAT3, MT-TL1, CTSF, OSBPL11, NCBP2,
FEZ2, ACTR10, BFAR, ASPHD2, ENKD1, TTF1, KDM4A, A1BG, RIT1, ELL2, SPATC1L, OBSL1, SCN1B, COL9A2, SOCS5, PTPN1, POLK, LOC646021, CCDC91, ZACN, TTPAL, TNFRSF10C, CDK17, XRN1, DNAAF9,
HCFC2, SLC38A6, ATOSA, ZNF449, IKBIP, RPL7L1, MUC1, CNOT3, PRAF2, HSF2BP, EIF2B1, FGF11, HADHB, ELP3, MCL1, RASL11B, GSTM3, FBXO17, PCOLCE, SLC24A5, RIN3, BRSK2, RDX, FNTA, DDX27,
NXN, FLJ32255, HVCN1, RUFY2, IRF9, LOC100506071, CYP27B1, RTL8C, CEP120, ZNF160, ADSS1, KPNA4, TM9SF4, ZFR, ARL2BP, SNX14, ZNF223, PPP1R21, DENND2C, CARD8, IQCJ-SCHIP1, NFKBIA, AMPD3, TBCE, TMEM121,
ARMCX3, MYL6B, ATP6V1D, SCHIP1, GGCX, WWC3, IDNK, HLA-L, NPEPPS, SLC26A10P, FAM120C, TMCC3, PLPP1, NCK1, LETM2, IDS, WIPF1, DNAJB5, RARS2, PTCHD3P1, TBC1D25, FBXO43, SLC46A3, TNFAIP2, MGLL,
TLR1, RABL2B, TTC13, LTBP1, PHC1, SAMD8, BOLA3-DT, KHDC1, CIBAR1, B4GALNT1, RTN4RL2, ARHGEF40, LRP3, ABCD1, ROR1, PDCD10, CITED2, ATP6V0A2, PUS3, TNNT1, CRTC1, POLD3, DNAH1, GGN, ERO1B,
PRKRA, ZNF614, NPR1, RBM20, RIMOC1, LOC100506472, NSRP1, DSTNP2, ETS1, GAB1, WWTR1, BKGD, ATP11C, C1R, LIMD2, SYNM, SPAG9, RTF2, WDR11, HYLS1, CBS, MED15, TCF4, MPP1, SUZ12,
BOD1L1, RPS6KC1, STX6, GLIS2, GOPC, SCN8A, ZHX1, PPP1R10, NOSIP, FLT3LG, HECW2, NCDN, TCTN1, AGPAT4, GSTM2, CGAS, ACMSD, VPS28, IFT25, NPC1, SLC4A3, SOS2, PTPRA, RELB, CD14,
DSTYK, ADAMTS7, ETNK2, SH2D5, SPIRE1, GIPR, TMEM209, SEC22C, GTF3C2, CD47, HYCC2, LRCH3, HLA-J, CCDC127, TTK, NUDT17, MRPS28, MLLT11, HOOK3, PRRC2A, UBR5, AHCTF1, EBF4, BACH2, RNF14,
CPE, IAH1, SANBR, LTK, EVA1B, BATF3, SUMO1, ATM, PPFIA4, THBS3, APBB1, SMARCA1, TBCEL, SEC14L1, ACOT8, TRPS1, NSMCE2, VPS45, LOC643770, HLA-G, TNFSF12, MAN1A1, CPT1C, KCNN3, ZNF426,
ZC3H3, GPX8, ZSWIM8-AS1, B3GNT9, SLC35B4, RC3H2, TMEFF1, GNAI3, SLC35F5, GFOD3P, WDR54, CDC27, ALG6, EIF4G3, SEC63, NDUFV2, GBP2, PAIP2, CSDE1, CLTC, FERMT2, MEF2D, SIRT4, BTN3A3, TAB1,
GNS, IMPA1, MTMR9, THEMIS2, XPO5, TFPI, ABCF1, FBXW11, FBXO25, RFX2, ODAD3, ATAD2, ATP8B3, PTK7, OAZ3, EEF1A2, KIAA1586, HHEX, SMO, MSH6, GJC1, ZFAT, TCEAL3, CCNK, LAMB2P1,
CUTC, PEG10, SIPA1, TSPAN10, FKBP11, MARCKS, SLC12A5, SMARCAL1, C1QTNF6, UBTD2, BLOC1S5, NIPBL, AMIGO2, FMNL1, TM2D1, SNF8, ADSS2, SRRM3, RAB22A, RPL13P5, RBM8A, SLC2A3, KCND1, TNFRSF19, MBTPS2,
CAPS2, JAZF1, STK3, OPRL1, MAPRE1, CEP41, MAP6D1, NABP1, ZNF623, NINL, SPPL2A, CALHM2, RICTOR, C3
